# urate degradation to allantoin

Organism: Mus musculus
Source: MouseCyc, ConsensusPathDB

Genes (2):
- Urah (urate (5-hydroxyiso-) hydrolase)
- Uox (urate oxidase)
